NOTO (notochord homeobox)
Homo sapiens, ChEA3 tissue library, brain

Content: genes co-expressed with the factor in samples of this tissue

Co-expressed genes (300):
RP11-307A17.2 HCAR1 CTCFL CASP14 TMEM236 PDE6A SERPINB4 AC098592.7 OR56B2 PCMTD1P1 CTD-2301A4.1 IGKV2D-28 GGT6 RP11-515E23.1 PIP ARID2 TNFRSF9 ADH4 NECTIN4 AMD1P4 SPATA6L ALPK1 RP4-635E18.9 TCF23 DUOX2
KIR3DX1 CATSPERB SLFN12L TLK1 YIPF7 C1QTNF2 PKD1L2 ASB4 SACK1F ACSM2A PTBP2 ZNF969P SEC14L6 GALR1 RP11-749H20.3 C1orf56 ARHGAP15 CCDC38 CCL28 COLEC11 CYP1A2 FCAR HTN1 ZNF603P OR5M12P
CEP95 AP002962.1 IYD NIBAN3 PRRG4 ANKRD10 LRRC74B ZNF286A CNOT9 KCNA7 HSD17B2 DENND2C OLA1P3 OTUD6A RNF223 LINC02898 SRSF6 ZNF716 HNRNPH1 SLC5A1 RP11-153M7.3 GADL1 PIGR F2RL3 PARP15
FYB2 SLC22A25 SHISAL2A RP11-286N22.8 GBP6 ANKLE1 PCBD2 C4BPB RDH16 TCAF2 WTAP ZNF774 TRA2A HAUS6P2 CTC-281F24.3 RP11-244E17.1 IAH1 PAN3 IL12RB1 IKZF3 ERVMER34-1 OR7D2 AL365202.1 LDHAL6CP MEIOC
PTGIR PLIN5 FBXO48 SDR42E1 NCMAP CASP2 MARCKSL1P2 MRPL42 RGPD5 NHSL1 CFAP69 MCOLN3 ADGRE2 CABP4 BSND MLANA DSG3 NANOG RAD52 DELEC1 HTRA4 POTEC DYNAP CLCN3P1 CASP10
AC008072.1 DCLRE1C KCNK6 FOXL2NB LY9 TRIM73 CSNK1A1 TECRL HERC2P5 CHP2 SLC51A GCSAML RP11-526A4.1 RP11-15G8.1 USHBP1 AC130360.8 CFAP221 HERC2P8 UGT1A1 C1orf167 ABCC6 SLC37A2 ACOXL TOB1 LYL1
RP11-229P13.2 DNM1P46 RP5-1000K24.2 CA5B TOGARAM2 SLC47A1 SLC25A45 EYS CTC-359D24.3 CCDC122 TMEM40 SPN C5AR2 SH2D3A ZNF814 SLC30A2 TOR1AIP2 KLRD1 ZC3H12D RP11-490K7.4 RP11-10O17.1 MDM4 XDH SUCLA2P2 ZNF556
RP11-203I2.2 TPH2 CRX ARL17B MYCBPAP KLF8 ZBTB25 TRAPPC3L GFI1B SLC15A1 RP11-74M13.4 POU2F3 RPL7 ATP8B3 SRSF3 RP11-386I23.1 YWHAQP5 KLRK1 ATP6V0D2 HNF4A G6PC1 RP11-507M3.1 CCDC27 CYSLTR2 MCOLN2
CLEC4C MMS22L CIROZ MRPS17P1 TMEM105 IZUMO2 DNAJB7 LSM12 KLHL33 EFCAB3 HTN3 POU5F2 PABPC1P11 LECT2 PRDM14 ADRB3 TMPRSS4 SOX4 DAAM1 SIGLEC11 NEURL3 TEX35 ZNF793 WEE1 MGAT4EP
IGDCC4 TMEM184A MEFV GTF2IP7 TMPRSS11B CYSLTR1 EIF4E ACSM2B ZNF410 ZNF665 REXO1L1P MOCOS SOX11 OCLN ZC3H11D GSDMA UGT2A1 KCNE4 AC004158.1 NCKAP1L RP11-44F14.1 FAM76A LCLAT1 RP11-153I24.5 RNF125
NOX5 THRAP3 ZNF835 AP003068.18 NXNL2 RP11-9J18.1 RP11-99A14.1 SPATA1 FAM221A ZNF286B ADAM3A POGLUT1 AASS AKR1B15 GAPDHP14 CLLU1 HPSE PTPN7 APOL6 FCRL2 AP006285.1 AP006285.2 ZNF557 GSTO2 PATE4
MYOM3 TNFSF14 ST8SIA6 CSTL1 ZNF662 FBXW12 SIGLEC10 RP11-268I9.1 SLC9A4 KLHL6 SNRPGP10 STRN3 PCDHA9 CA6 MCTP2 IL15 AC109486.1 ADGRF1 IARS2P1 SFXN2 PHIP TAS2R4 UTP6 MTF2 EFHC1
